Organism: Homo sapiens
Source: Human Protein Atlas

Genes (187):
- QRFP: (cell type enhanced, 1.3 nCPM)
- PLEKHG2: (cell type enhanced, 191.6 nCPM)
- FBXO32: (cell type enhanced, 611.5 nCPM)
- MEGF6 (multiple EGF like domains 6): (cell type enhanced, 34.9 nCPM)
- MRGPRX3 (MAS related GPR family member X3): (cell type enhanced, 5.8 nCPM)
- DMBT1: (cell type enhanced, 156.0 nCPM)
- MAP1B: (cell type enhanced, 507.5 nCPM)
- PDPN: (cell type enhanced, 95.0 nCPM)
- PI15: (cell type enhanced, 27.5 nCPM)
- MSRB3: (cell type enhanced, 449.0 nCPM)
- HTN3: (group enriched, 29550.3 nCPM)
- GEM: (cell type enhanced, 264.6 nCPM)
- RTL1: (cell type enhanced, 12.6 nCPM)
- NFATC1: (cell type enhanced, 287.8 nCPM)
- TNS1: (cell type enhanced, 452.6 nCPM)
- LOXL4: (cell type enhanced, 25.2 nCPM)
- IL17RD: (cell type enhanced, 37.8 nCPM)
- PLPP3: (cell type enhanced, 273.9 nCPM)
- TLX1: (cell type enhanced, 2.3 nCPM)
- CD101: (cell type enhanced, 13.2 nCPM)
- AMY1B: (cell type enhanced, 1.3 nCPM)
- PRB3 (proline rich protein BstNI subfamily 3): (group enriched, 4669.6 nCPM)
- RAI2: (cell type enhanced, 77.5 nCPM)
- JPH2: (cell type enhanced, 101.1 nCPM)
- ITPR1: (cell type enhanced, 586.3 nCPM)
- CHI3L1: (cell type enhanced, 80.1 nCPM)
- CCL28: (cell type enhanced, 323.7 nCPM)
- KRT9: (cell type enhanced, 1.9 nCPM)
- PDLIM3: (cell type enhanced, 520.1 nCPM)
- FSIP1: (cell type enhanced, 175.4 nCPM)
- MCAM: (cell type enhanced, 82.1 nCPM)
- IRX1: (cell type enhanced, 37.5 nCPM)
- TMEM61: (cell type enhanced, 42.3 nCPM)
- TEAD4: (cell type enhanced, 63.6 nCPM)
- ANO1: (cell type enhanced, 102.4 nCPM)
- SAA2-SAA4: (cell type enhanced, 47.5 nCPM)
- LDLR (low density lipoprotein receptor): (cell type enhanced, 535.3 nCPM)
- SYNM: (cell type enhanced, 165.7 nCPM)
- CLMP: (cell type enhanced, 94.7 nCPM)
- NFIB: (cell type enhanced, 1651.1 nCPM)
- CSPG4: (cell type enhanced, 22.0 nCPM)
- ARHGEF25: (cell type enhanced, 1.6 nCPM)
- KRT86 (keratin 86): (cell type enhanced, 78.2 nCPM)
- PTPRT: (cell type enhanced, 653.2 nCPM)
- PAMR1: (cell type enhanced, 142.5 nCPM)
- ENSG00000256514: (cell type enhanced, 7.4 nCPM)
- NGFR: (cell type enhanced, 46.5 nCPM)
- SLC39A14: (cell type enhanced, 220.0 nCPM)
- NXPE2: (cell type enhanced, 7.8 nCPM)
- FBXO2: (cell type enhanced, 123.7 nCPM)
- MOXD1: (cell type enhanced, 130.5 nCPM)
- CNN1: (cell type enhanced, 277.5 nCPM)
- FAM184A: (cell type enhanced, 263.9 nCPM)
- LIFR: (cell type enhanced, 319.5 nCPM)
- EYA2: (cell type enhanced, 470.7 nCPM)
- FOXC1: (cell type enhanced, 167.0 nCPM)
- MYLK: (cell type enhanced, 1108.7 nCPM)
- KRT17: (cell type enhanced, 1788.0 nCPM)
- IRF1: (cell type enhanced, 620.6 nCPM)
- WNT3A: (cell type enhanced, 10.0 nCPM)
- RBPMS: (cell type enhanced, 1005.0 nCPM)
- GALNT15: (cell type enhanced, 106.6 nCPM)
- LPO: (cell type enhanced, 330.1 nCPM)
- LOC122455342: (cell type enhanced, 20.7 nCPM)
- JAG2: (cell type enhanced, 26.2 nCPM)
- ISM1: (cell type enhanced, 44.3 nCPM)
- XPR1: (cell type enhanced, 817.6 nCPM)
- HOMER1 (homer scaffold protein 1): (cell type enhanced, 595.7 nCPM)
- MXRA5: (cell type enhanced, 26.5 nCPM)
- HTN1: (group enriched, 8485.7 nCPM)
- SLC13A5: (cell type enhanced, 97.6 nCPM)
- KCNMB1: (cell type enhanced, 73.7 nCPM)
- IL17B: (cell type enhanced, 10.3 nCPM)
- GPR176: (cell type enhanced, 79.5 nCPM)
- PRB4: (group enriched, 2482.3 nCPM)
- SBSPON: (cell type enhanced, 45.5 nCPM)
- MMP3: (cell type enhanced, 17.1 nCPM)
- TNFRSF10D: (cell type enhanced, 152.8 nCPM)
- DNASE2B: (group enriched, 52.3 nCPM)
- ITGBL1: (cell type enhanced, 165.1 nCPM)
- CDH3: (cell type enhanced, 319.8 nCPM)
- COL8A2: (cell type enhanced, 20.7 nCPM)
- MUC7: (group enriched, 1775.1 nCPM)
- TCN1 (transcobalamin 1): (cell type enhanced, 177.0 nCPM)
- TCEAL2: (cell type enhanced, 74.9 nCPM)
- TGFB1I1: (cell type enhanced, 95.0 nCPM)
- DLK2: (cell type enhanced, 29.7 nCPM)
- DST: (cell type enhanced, 2557.5 nCPM)
- ACTA2: (cell type enhanced, 1700.5 nCPM)
- EOGT (EGF domain specific O-linked N-acetylglucosamine transferase): (cell type enhanced, 99.8 nCPM)
- AZGP1: (cell type enhanced, 1409.4 nCPM)
- FAM107A: (cell type enhanced, 96.6 nCPM)
- PVR: (cell type enhanced, 36.8 nCPM)
- DEFB1: (cell type enhanced, 509.4 nCPM)
- USP31: (cell type enhanced, 249.1 nCPM)
- ITGB4: (cell type enhanced, 212.2 nCPM)
- PER2: (cell type enhanced, 278.1 nCPM)
- ODAM: (cell type enhanced, 74.3 nCPM)
- IFFO2: (cell type enhanced, 187.4 nCPM)
- DACT1: (cell type enhanced, 4.2 nCPM)
- NT5DC3: (cell type enhanced, 119.2 nCPM)
- KCNS1: (cell type enhanced, 1.3 nCPM)
- SLC7A1: (cell type enhanced, 270.4 nCPM)
- LPP: (cell type enhanced, 2477.7 nCPM)
- LTBP2: (cell type enhanced, 86.9 nCPM)
- RFX2: (cell type enhanced, 452.9 nCPM)
- SVIL: (cell type enhanced, 1298.6 nCPM)
- PDGFB: (cell type enhanced, 49.1 nCPM)
- DMD: (cell type enhanced, 2593.1 nCPM)
- LMX1B: (cell type enhanced, 18.4 nCPM)
- KANK4: (cell type enhanced, 38.4 nCPM)
- ISL2: (cell type enhanced, 3.6 nCPM)
- ENSG00000268643: (cell type enhanced, 10.3 nCPM)
- PRB1: (group enriched, 574.0 nCPM)
- CX3CL1: (cell type enhanced, 53.3 nCPM)
- ESM1 (endothelial cell specific molecule 1): (cell type enhanced, 5.8 nCPM)
- TFAP2C: (cell type enhanced, 83.3 nCPM)
- FOXL1: (cell type enhanced, 2.6 nCPM)
- BARX2: (cell type enhanced, 201.6 nCPM)
- OSR1: (cell type enhanced, 34.6 nCPM)
- HTR3A: (cell type enhanced, 1.9 nCPM)
- TPM2 (tropomyosin 2): (cell type enhanced, 2135.0 nCPM)
- LAMA1: (cell type enhanced, 137.6 nCPM)
- C5orf46: (cell type enhanced, 174.8 nCPM)
- PRKCG (protein kinase C gamma): (cell type enhanced, 145.0 nCPM)
- LAMA3: (cell type enhanced, 409.9 nCPM)
- FOSB: (cell type enhanced, 1716.6 nCPM)
- FST: (cell type enhanced, 54.3 nCPM)
- COL23A1: (cell type enhanced, 102.7 nCPM)
- NTF3: (cell type enhanced, 33.9 nCPM)
- LMOD1: (cell type enhanced, 167.0 nCPM)
- SLC25A44: (cell type enhanced, 151.5 nCPM)
- MGP: (cell type enhanced, 2088.8 nCPM)
- CCN2: (cell type enhanced, 361.8 nCPM)
- SLC6A14: (cell type enhanced, 68.2 nCPM)
- PTGFRN: (cell type enhanced, 140.2 nCPM)
- AMTN: (cell type enhanced, 3.6 nCPM)
- BLM (BLM RecQ like helicase): (cell type enhanced, 83.7 nCPM)
- PMEPA1: (cell type enhanced, 250.4 nCPM)
- FGFR1: (cell type enhanced, 296.6 nCPM)
- A2M: (cell type enhanced, 314.6 nCPM)
- FGF7: (cell type enhanced, 101.4 nCPM)
- SPSB1: (cell type enhanced, 252.0 nCPM)
- PRH1: (cell type enhanced, 3566.1 nCPM)
- CALML5: (cell type enhanced, 142.8 nCPM)
- OSMR: (cell type enhanced, 342.7 nCPM)
- KLHL29: (cell type enhanced, 521.7 nCPM)
- TAGLN: (cell type enhanced, 2502.0 nCPM)
- PRSS48: (cell type enhanced, 34.2 nCPM)
- SFRP1: (cell type enhanced, 520.4 nCPM)
- CNTN5: (cell type enhanced, 361.5 nCPM)
- FZD7: (cell type enhanced, 32.6 nCPM)
- SLC31A2: (cell type enhanced, 75.6 nCPM)
- THBS1: (cell type enhanced, 594.7 nCPM)
- EGR3: (cell type enhanced, 113.4 nCPM)
- GFRA1: (cell type enhanced, 69.1 nCPM)
- RAB44: (cell type enhanced, 33.0 nCPM)
- SYT2: (cell type enhanced, 60.4 nCPM)
- STATH: (group enriched, 15709.2 nCPM)
- TAS1R2 (taste 1 receptor member 2): (group enriched, 3.9 nCPM)
- AMY1A: (group enriched, 4.8 nCPM)
- BGN: (cell type enhanced, 181.6 nCPM)
- CALD1: (cell type enhanced, 1486.3 nCPM)
- COL17A1: (cell type enhanced, 144.1 nCPM)
- CA6: (cell type enhanced, 1427.8 nCPM)
- TNC: (cell type enhanced, 386.4 nCPM)
- PLCB1: (cell type enhanced, 1235.3 nCPM)
- RSPO3: (cell type enhanced, 31.3 nCPM)
- IRX4: (cell type enhanced, 15.2 nCPM)
- MYL9: (cell type enhanced, 1061.5 nCPM)
- ANTXR1: (cell type enhanced, 409.9 nCPM)
- HRCT1: (cell type enhanced, 24.6 nCPM)
- SLC10A4: (cell type enhanced, 9.4 nCPM)
- TNS4: (cell type enhanced, 289.1 nCPM)
- CDH13: (cell type enhanced, 366.3 nCPM)
- CAMK1G: (cell type enhanced, 7.8 nCPM)
- SORBS1 (sorbin and SH3 domain containing 1): (cell type enhanced, 1156.8 nCPM)
- LIMS2: (cell type enhanced, 58.8 nCPM)
- COL4A2: (cell type enhanced, 575.7 nCPM)
- FHOD3: (cell type enhanced, 626.7 nCPM)
- PTP4A1: (cell type enhanced, 31.7 nCPM)
- SOX10: (group enriched, 50.1 nCPM)
- SEMA4A: (cell type enhanced, 858.6 nCPM)
- CHRM3: (cell type enhanced, 1305.7 nCPM)
- TMPRSS5: (cell type enhanced, 29.4 nCPM)
- ACTN1: (cell type enhanced, 964.6 nCPM)
- PLEKHA4: (cell type enhanced, 63.0 nCPM)

Gene class: Elevated expression in Salivary myoepithelial cells (cell type)
